Organism: Danio rerio
Source: Gene Ontology annotations
Aspect: molecular function
Evidence codes: IBA biological aspect of ancestor; IEA electronic annotation

Genes annotated directly (2):
- ipo5 (importin 5): enables, IBA; IEA
- snupn (snurportin 1): enables, IEA

Genes annotated directly: enables, IBA (7):
- ipo13b (importin 13b)
- ipo13a (importin 13a)
- kpnb1 (karyopherin subunit beta 1)
- hikeshi
- tnpo1 (transportin 1)
- tnpo2b (transportin 2b)
- ipo11 (importin 11)

Genes annotated directly: enables, IEA; IBA (4):
kpna1 kpna3 kpna5 kpna6

GO term: nuclear import signal receptor activity
Combining with a nuclear import signal (NIS) on a cargo to be transported, to mediate transport of the cargo through the nuclear pore, from the cytoplasm to the nuclear lumen. The cargo can be either a RNA or a protein.
Identifier: GO:0061608
Parent terms: is a nucleocytoplasmic carrier activity
